Organism: Homo sapiens
Source: UniBind robust binding sites (part 4 of 14)
Method: ChIP-seq peaks with a well-placed motif match, within 1000 bases of a transcription start site; from most of the collection's experiments

Genes with a site, most supported first, continued:
CNOT4, AL513165.1, NXNL2, PRXL2C, ENSG00000282933, SAMD11, MIR942, BBOX1, KMT2A, CCDC63, COG6, ENSG00000289887, SNAI3-AS1, LIAT1, CNOT3, LYPD1, LYPD6B, COL20A1, SLC35E4, ENSG00000223843, ENSG00000291222, PPP2R2C, MARK2P5, SERPINB1, HECA,
NKAP, SFPQ, KCNQ4, AC132217.2, ENSG00000289560, DCAF5, AC027243.1, CHRNA3, ENSG00000271569, UBOX5, FASTKD5, SLC17A9, PDGFB, CCR3, TAFA4, PCOLCE2, PPARGC1A, LUCAT1, ENSG00000248275, SAP25, LONRF1, ENSG00000236643, MIR6856, ABCB7, NDUFA5P7,
PIK3CD, LRRC8B, AL596214.1, DEGS1, ADAMTS14, VWA2, RTN3, VEGFB, LOC105369376, LINC02744, AP5M1, EXOC5, RPS27L, C2orf66, MAFF, TCAIM, GTPBP8, AC074044.1, RBPJ, NPNT, ENSG00000248958, AC009126.1, PCDHB16, ENSG00000279068, LINC01607,
PEG13, CYP4F60P, PPEF1, IRAK1, MIR718, ANP32E, TBCE, LOC124904559, B3GALNT2, ST8SIA6, LINC01518, ATE1, ENSG00000226864, AP001453.1, ENSG00000256007, PRDM10, AC004803.1, AL049840.4, AL049840.3, NIPA2, CCNB2, NOMO1, PAWRP2, ENSG00000279340, RAP1GAP2,
LCLAT1, AC009236.2, IL1R1, ENSG00000279205, SDCBP2-AS1, ENSG00000181741, AL109923.1, ENSG00000286129, RIOX2, RPS3P3, SNX2, LOC105375977, AL355607.1, DIAPH2, MANEAL, FAM21EP, PTEN, TRPM5, KCNQ1, ENSG00000256196, YIF1A, NNMT, SLC11A2, MED13L, DAAM1,
NEURL4, IGKV6-21, SLC12A5, BIRC7, DIP2A, ENSG00000289421, NBEAL2, AC026100.1, AC008443.9, BAZ1B, TNFRSF10D, ENSG00000253290, LOC105379342, ENSG00000253615, CCSER2, HPS1, ENSG00000289758, AP001885.3, P4HA3, P4HA3-AS1, PRSS23, ERC1, ZCCHC8, AC127002.2, SNORD116-3,
AC013553.4, CHSY1, MIR1225, PKD1-AS1, GPD2, AGAP1, MAVS, BMP2, RN7SL14P, HLCS-AS1, ADARB1, FAM162A, MIX23, TRA2B, ENSG00000289747, PHYKPL, FMC1, FMC1-LUC7L2, AARD, AL772155.1, ENSG00000225360, AKAP17A, NFASC, HPS1-AS1, NUP160,
TMEM223, MIR6514, MPZL2, ENSG00000280032, ABCB9, ARHGAP5, ENSG00000258655, AL158800.1, WARS1, WDR25, BRF1, AC145285.6, FBXO47, AC008760.2, ENSG00000283403, LOC100420587, MIR3196, SLC6A1, TSLP, TRIM52, CDK13, VOPP1, PTP4A3, LINC02846, ZNF75D,
CABCOCO1, BCL2L14, NRL, MAZ, ZNF823, ZFP14, GCC2-AS1, VMA22, IMP4, KYNU, LKAAEAR1, AP000356.2, LINC01844, AC104129.1, ENSG00000259826, GAL3ST4, ENSG00000279271, SLC7A2-IT1, ENSG00000280453, EGR3, CGN, AC096675.1, PLXDC2, LGI1, AP001363.2,
LOC122455340, DNAJC17, ZFYVE19, CCDC144NL, MSH6, DGCR5, AL022313.4, EIF4BP8, PLK4, LSM6, IRF2, SNHG32, FBXO9, Z98259.2, ATP6V0E1P4, ENSG00000290102, FMO5, NIBAN1, YOD1, ENSG00000271251, ENSG00000272734, SCGB1C1, UVRAG, ENSG00000255507, CHST11,
LINC00460, TRAV8-1, AL162171.1, TSLIG3B, MOSMO, AC092119.3, NFAT5, MIR1538, PRCD, ARHGAP45, AC108488.1, HECW2, ENSG00000225521, MCTS2, SLC5A3, MRPS6, ENSG00000272657, SLC35G2, CTNND2, KIF2A, ENSG00000288643, SPRY4, AC011389.2, NSMCE2, WASHC5,
USP51, ENSG00000288739, PDE4DIP, PBX1-AS1, ANKRD16, RPL13AP19, BTBD10, AC021269.3, USP28, LINC03235, KMT5A, RBM25, CYP1A1, ENSG00000251209, GDE1, HERPUD1, FHOD3, FCHO1, ENSG00000266973, HAAO, ENSG00000288886, MIR4785, AC019197.1, MAPRE1, BRPF1,
VGLL4, NGLY1, ZNF148, ENSG00000289324, POLN, HAUS3, ENSG00000290263, ELP3, MIR3148, ENSG00000253477, ENSG00000237351, KLF8, ENSG00000179101, ADGRL2, PFKFB2, FMN2, HACD1, DUSP5, OTOG, CNTN5, BTG4, ENSG00000258846, TMTC4, ENSG00000289594, STYX,
MIR1268A, FAM169BP, AC005774.2, SYNRG, AC243585.2, ADAM11, PITPNC1, MATK, DMAC2, RNU6-1337P, GATA2, FXR1, PGCKA1, RBM47, POU5F2, AC108102.1, EPB41L2, ENSG00000204053, IVNS1ABP, RAB18, PCDH15, ENSG00000255326, FOXJ2, C12orf76, TMC5-AS1,
DCAF15, ZNF284, LHB, TLK1, SETD2, ENSG00000227398, ERAP1, ENSG00000251680, LRRC8A, KYAT1, TNFRSF18, ENSG00000229519, GSTM1, CCDC85B, PPP1R12A, PPP1R12A-AS1, NBEA, RBM26, RBM26-AS1, AC024651.2, LINC02175, ENSG00000289024, RNF43, NDC80, METTL4,
ENSG00000252408, SBK2, DCAF17, METTL8, ABCG1, AC107294.1, AC107294.3, MED28, MED28-DT, GDF9, UQCRQ, FSCN1, LINC03013, ZDHHC2, RAD21, RAD21-AS1, MIR3610, GFUS, EOLA1, SPRTN, EXOC8, MIR34C, MIR34B, OR8T1P, AC055736.1,
ARL6IP4, IGHV1-67, CIITA, PLEKHH3, AC087289.1, ATP9B, PODNL1, ELL, ENSG00000227028, TTLL4, DNER, TMEM239, ZNFX1, ZFAS1, EPCIP-AS1, APOBEC3C, ENSG00000284554, IGF2BP2, BMP2K-DT, DNAJB14, LPCAT1, RFESD, ENSG00000277408, SLC22A3, BRAT1,
ENSG00000290025, CACNA2D1, TDH-AS1, FNBP1, DYNLT5, RASGEF1A, GLB1L3, ENSG00000289399, PRECSIT, AKT1, IGHV3-53, OIP5-AS1, ATP5F1A, ENSG00000268230, AC079834.2, ACTRT3, AC078802.1, NUDT9, NEUROG2-AS1, MAST4, C5orf63, ENSG00000279446, C5orf15, ENSG00000251608, MTO1,
POM121, ZNF767P, MFHAS1, MIR7112, NEK6, SMG7-AS1, ASCL5, RPS6KC1, MLLT10, CTR9, ENSG00000235366, FNDC3A, BAZ1A-AS1, COX8C, GPR176, GPR176-DT, SERINC4, ALPK3, C1QL1, EFNA2, MVB12A, ERFL, NUCB1, RNU7-176P, M1AP,
ENSG00000234174, VSX1, EFCAB8, ATP5F1E, ENSG00000289837, NF2, TSEN2, DNAJB8-AS1, TRMT10A, SNORD52, AC211433.2, IRF5, TRMT9B, NTAN1P2, C5, LINC02593, S100A7P1, PRDX6, MIR5008, ATP5MG, AP001267.1, ENSG00000285827, DUSP16, DYRK2, RILPL2,
DACH1, CHMP4A, ENSG00000254692, SCO1, ADPRM, ELAC2, MIR6785, FBF1, AC010319.3, AC011466.3, ZNF497, ENSG00000269054, SLC30A3, PSD4, PKP4, IGFBP5, ZNF133, LINC01270, IL2RB, PLAG1P1, MTTP, ZNF76, CALB1, TRAF1, NCS1,
ENSG00000233586, AC246785.3, CD247, ACTA2, SLC6A12-AS1, CRTC3, AC018553.2, OR1AB1P, FOSB, RHOB, ENSG00000290108, AC010883.3, LRRTM4, OLIG2, RPL3, IMPDH2, AC137630.3, PTPRG-AS1, ENSG00000282855, ENSG00000271714, FAM169A, ENSG00000254333, GPANK1, TRAF3IP2, ATP6AP1,
ATP6AP1-DT, SRM, ENSG00000236646, ENSG00000289544, KCNA3, ZSWIM8, DDIT3, IGF1, AL161421.1, DACT1, METTL26, ENSG00000290728, ENSG00000288753, ENSG00000280280, TCAP, ENSG00000264663, YPEL5, IGLVI-42, VTRNA2-1, Vault-3, ENSG00000272269, TCF19, SOBP, KBTBD2, CTTNBP2,
UBE2H, ENSG00000244036, TZMP1, ENSG00000278077, ENSG00000288225, RN7SL726P, LHX2, ANKRD13C, ANKRD13C-DT, MCL1, DNAJC9, DNAJC9-AS1, ENSG00000255139, KLHL35, CENATAC, ENSG00000250166, RASSF3-AS1, TRAJ43, ENSG00000256982, IMPA2, HACL2, LPIN1, EFEMP1, FAM161A, CCDC148,
SNORD12C, ENSG00000277830, PCMTD2, AP000477.3, UPK3A, YTHDF3P1, LRRC15, USP38, USP38-DT, RPL9P17, PCDHA6, LINC01012, ENSG00000233108, CAMK2B, ENSG00000277466, ENSG00000169084, ZBED1, ENSG00000231069, ENSG00000290955, TNFRSF14, PRMT6, PGLYRP3, ERO1B, FAM86C2P, C2CD5,
FRY, ENSG00000259337, ENSG00000262560, ZNF764, TOM1L2, DGKE, PSMG2, AHSA2P, SPRED2, MKKS, ATG7, VGLL3, NFKBIZ, COPS4, NUP153, MATCAP2, C8orf34, HGH1, TBL1X, HCCS, HCCS-DT, PLPP3, ENSG00000273004, GOLT1A, CELF2-AS1,
FAUP4, MANSC1, ERCC5, BAZ1A, PPIB, ENSG00000290664, VN1R103P, ENSG00000226756, FBXO41, ENSG00000274760, SUMO3, WNT5A, PDZRN3, LOC105374524, BMPR1B, NDUFC1, NAA15, AC116351.2, LOC124901165, PDE7B, DNAAF5, LINC00174, ENSG00000285655, AP000424.2, GSN,
ENSG00000224662, SH3KBP1, KLHL13, RNU5E-6P, ZNF281, LEMD1, ENSG00000234863, JAKMIP3, MYOD1, FJX1, FOSL1, BACE1, PPFIBP1, DNM1L, MICU2, ARF6, ENSG00000133961, AC135012.2, MYBBP1A, LIMD2, AQP4-AS1, CBLC, VASP, VRK2, AC068193.1,
C1QL2, ENSG00000278934, PARP14, AC117469.1, ENSG00000233487, MAN2B2, ENSG00000286596, SORBS2, RHOBTB3, ENSG00000230910, LOC127898563, TNRC18, LOC124900270, ABO, ZBTB8A, MYCBP, TLCD4, EEIG2, SORT1, ENSG00000254929, GHITM, HIPK3, PTPRJ, RNF6, AL138966.2,
IGHV3-20, MIR7-2, MIR3529, PRSS41, DNAJA2, DNAJA2-DT, MFSD6L, CENPV, ENSG00000231625, CHCT1, ENSG00000279369, HELZ, B4GALT6, AC017100.1, MIR4779, ENSG00000277112, ENSG00000290900, BLCAP, LOC124905142, NWD2, ENSG00000249599, VEGFC, HOMER1, AL133268.3, SAMD5,
BX322234.2, NXPH1, CHN2, MIR31HG, ENTREP1, LRRC41, UQCRH, ENSG00000223282, ENSG00000275693, AC127526.5, ENSG00000215380, RNASEH2C, TC2N, IGHVIII-2-1, BAIAP3, AC145285.3, AC027682.4, AC090617.3, ENSG00000287644, CBX2, LOC105372424, HS1BP3-IT1, NAGK, AC007881.3, CATIP-AS1,
C2orf72, GINS1, ARVCF, IL17REL, PPBPP2, PDLIM5, TSPAN5, ENSG00000260641, TENT4A, CPLX2, HCG25, IKBKB, IKBKB-DT, C8orf34-AS1, JPH1, ATP5PDP3, LOC107985101, LOC105376805, KIRREL1, F13B, HHAT, ENSG00000290453, LINC01561, HRAS, ANO1,
H3P36, LOC124900353, SIVA1, MARVELD3, AC009097.2, MVD, GID4, ATPAF2, SLC66A2, AC103564.1, ABHD12, ENSG00000286440, FAM86KP, UGDH, PCDHGA4, SLC17A3, ENSG00000242387, TRIM38, H3C2, HLA-A, ENSG00000227766, AC004593.2, LINC03011, ASS1, FRMPD4,
ENSG00000235510, LOC100420321, ENO1, ENO1-AS1, ATP6V0B, AL358613.2, ARHGAP20, SCNN1A, TPI1, CKAP4, TDP1, ZNF106, CLMB, PRDM7, MYO15B, AC027514.1, LINC00486, RNU4-63P, SCN9A, MIR6814, SNORD43, PPM1K, PPM1K-DT, ENSG00000250966, LINC02263,
ENSG00000287642, ZNF322, KRT18P9, LINC03129, SHARPIN, OR13E1P, ENSG00000224701, HIVEP3, CSGALNACT2, CSGALNACT2-DT, AL139124.1, MAP6, EEA1, PAN3, ENSG00000261485, TUBGCP3, TRAV30, IGHV3-66, LINC02128, GABARAP, ENSG00000279641, SP6, USP14, AC090365.1, AC005329.2,
SLC39A3, ENSG00000267001, ZNF429, SOX11, CYP4F32P, FAM95A, PNKD, FAM182A, NOL4L, AL096828.1, EVA1C, BAP1, AHI1, AHI1-DT, SLC26A4, ENSG00000275130, AL353595.1, BCOR, SMG7, FAM204A, ENSG00000289087, MIR4697, P2RX7, ANAPC5, EDNRB,
OBI1-AS1, ERO1A, TTBK2, LOC102723323, FAM222B, ACE, ENSG00000265883, SLC25A19, GREB1L, ENSG00000280098, ENSG00000224128, AC108025.1, ACTR3, AC110769.2, CYBRD1, MIS18A, AGPAT3, LINC01985, PDZRN3-AS1, PROS1, LINC01333, FSTL4, AL358972.1, AC073326.2, DDHD2,
ENSG00000234297, LRRC37A5P, RNF19B, ENSG00000234775, BEND7, ENSG00000227175, GSTO1, LOC102723878, ROBO4, ENSG00000271500, AC079174.1, FBXO21, POLE, PXMP2, ENSG00000256632, ZNF605, CPAP, ENSG00000237637, AL355338.1, WWOX-AS2, MIR22HG, TOP2A, GRIN2D, MYADM, ZNF580,
AAMP, ABCB6, SIRAL2, LARP1B, MIER3, AC008840.1, ENSG00000288879, NCOA2, AQP3, GTF3C4, DDX31, LOC107985203, ALDH9A1, ENSG00000215838, ENSG00000290423, RNH1, LIMA1, LOC124903064, ENSG00000229928, TRAV12-2, AC007686.3, CDCA4, IGHV3-11, PLA2G4D, MIR4519,
IGHV3OR16-17, PROCA1, SOX9-AS1, FASN, GREB1L-DT, ELAC1, ENSG00000267699, LINC01630, MEMO1, LRRFIP1, MATN4, RN7SL812P, AC116312.1, LEMD2, ZNF292, WASF1, ERMARD, DYNLT2, CCM2, FZD1, NCAPG2, BRS3, PIGK, ENSG00000289212, LRP4,
AP001189.4, SYTL2, IPO8, ENSG00000225422, RHOJ, CCDC88C, IGHV3-21, CHST14, LINC01586, MIR762HG, STX1B, COX4I1, EMC8, ENSG00000251537, AC005324.5, ENSG00000287506, CHMP6, TUBA4B, PIK3IP1, ENSG00000228839, TST, PCDHGA2, ETV7, VGLL2, ENSG00000287253,
EPM2A, AL023806.1, HIP1, MIR4658, PPP3CC, PYCR3, RNU6-677P, ENSG00000287750, RLIM, WNT4, ENSG00000285873, ATPAF1, CPT2, LRIF1, AL360270.3, MPC2, DCAF6, AL138767.1, PAPSS2, ENSG00000288788, CCDC88B, RNU6-592P, KIF5A, RPL23AP8, ZFAND6,
SLC6A2, MEAK7, DDX42, ENSG00000196826, ZNF564, SNRPG, CTDSP1, ENSG00000289577, CRKL, AC097382.3, ENSG00000244422, OR2J3, ENSG00000213642, BRF2, ENSG00000179082, CXorf38, CTPS1, ALG6, RNF187, LOC105378289, ENSG00000231187, BMS1P1, TRPC2, DPF2, SLC35F2,
CDON, LINC02389, AL445647.1, KCNH5, DTWD1, FAM227B, RAB8B, MLX, SP2, ENSG00000267280, TBX2, AC074237.1, ANGPTL6, AC011474.2, ENSG00000288953, CRACDL, SFT2D3, AC021016.3, SEL1L2, ROMO1, NFS1, AL096828.3, AP000696.2, IGLV1-41, CDPF1,
VILL, APOD, FRAS1, ENSG00000225176, FHIP1A, FOXD1, TRAPPC14, AC092681.2, ENSG00000253605, LINC01503, AIF1L, BRD3, SAPCD2, CASK, RNA5SP42, MIR3659, KIF21B, AL358473.1, AL360181.1, MTIF3, SLAIN1, MIR3665, TRAV32, AC012676.1, METTL9,
CDH15, AC104984.1, STAT3, WNT3, ENSG00000264920, AC005746.2, ERVK3-1, SUPT7L, SLC4A1AP, PCBP1, SFXN5, ZC3H8, ENSG00000232503, ENSG00000213160, TGIF2, BCR, BCRP8, ROBO2, TBCA, TUBB, FAM157D, ZDHHC4, FBXO24, TMEM168, MINCR,
GALT, ENSG00000258728, PLCXD1, ENSG00000286151, TMEM63A, NPFFR1, BSCL2, AC078880.2, FHOD1, DHRS11, MIR4729, ENSG00000230310, LOC124900532, ENSG00000231079, FAM117B, MACROD2, HELZ2, STMN3, TFIP11, TFIP11-DT, TMIE, BLOC1S4, ADGRA3, ANAPC4, ENSG00000274154,
FHIP1A-DT, PPP1R14C, AC004492.1, PARP12, RAD54B, ESRP1, ENSG00000183148, BX664727.3, ENSG00000291287, RABL6, AMMECR1, ENSG00000233832, TBPL2, CCDC85C, ATXN1L, CRK, ZNF232-AS1, SOX9, SDHAF1, ERF, AC110926.2, ADAM23, CRYBA2, TGIF2-RAB5IF, HSF2BP,
RRP1B, HPS4, ENSG00000280053, JMJD4P1, PLD1, CPN2, KLHL2, BLTP3A, TREML4, PNRC1, PNRC1-DT, EYA4, PERP, AC027373.1, ENSG00000223479, SSX2IP, DENND2D, KIAA1614-AS1, ENSG00000279306, MMS19, UBTD1, MTG1, PHF11, CUL4A, LYSET,
MOAP1, ENSG00000259066, BMF, BCL2L10, SKIC8, AC090607.5, CCNF, PYY2, ENSG00000267592, ENSG00000261514, AD000090.1, ENSG00000268643, PIH1D1, ENSG00000218682, RNU6-997P, CCDC117, GRM7-AS3, ZKSCAN7, TFG, SLC30A9, ACOT12, LOC105374981, SDHAF4, LOC100996437, PIP4P2,
AL162386.2, MPDZ, AGTPBP1, MIR760, AL049796.1, MIR9-1HG, JMJD1C, JMJD1C-AS1, PCGF6, SERGEF, STX3, SLC38A4, RPS3P6, AC073912.2, ATP12A, PCID2, ABCC1, USP31, RPL23A, AC005920.4, C5AR1, IGKV6D-21, TTLL8, ATP2B2, CAST,
ENSG00000288766, NEUROG1, ENSG00000219085, TRMT11, RAET1K, DYNC1I1, ZNF394, ZNF862, RNA5SP265, HEY1, LINC02596, SOX13, LEMD1-DT, HLX, ENSG00000289142, ANKRD26, VSTM4, ENSG00000224886, PDLIM1, GLB1L2, RAP2A, AL442067.3, SNORD3P1, SLC12A4, ZBTB4,
NDEL1, SNORD42B, TANC2, TIMM13, ENSG00000230558, IGKV1-27, TUBA4A, CBFA2T2, PMEPA1, CABLES2, Z97192.1, SLC33A1, ENSG00000284952, LOC105374174, CLDN11, ENSG00000285218, SNHG33, SMAD1, ACSL1, OTULIN, OTULIN-DT, EXOC2, ENSG00000288840, SPDYE21, BRI3,
ZC3HAV1, NKX3-1, TGFBR1, CCDC183-AS1, PHKA1, BTBD8, TOR1AIP2, LARGE2, ATG101, RNA5SP362, LATS2, TRAJ42, TRAJ41, ENSG00000258595, BTBD6, NUDT7, FSCN2, AC008737.3, CERKL, SLCO4A1, TOM1, TRANK1, MEF2C, TNFAIP8, SLC35A1,
LINC02534, MIR4466, POLD2, COX6C, AC105328.1, BNC2-AS1, IDS, ACOT7, STMN1, MIR3917, PPM1J, HDGF, LIN9, CNNM1, PDCD4, ENSG00000203497, C10orf90, LINC02688, HSD17B12, ENSG00000288743, RNASE8, CLEC14A, LOC112268136, TMEM183AP4, MINDY2,
POLR3K, SNRNP25, SIAH1, LINC00922, TMEM231, UBE2G1, UBB, ORMDL3, PPP1R9B, MFSD11, SRSF2, ICAM1, NCKAP5-AS2, SPTLC3, AL137078.2, OGFR, AL008635.1, ACAA1, PHLDB2, AC093010.2, TNIK, ARAP2-AS1, ENSG00000249226, ENSG00000287540, LNPEP,
CDC25C, PCDHA9, LINC00243, MIR548H5, LRRC4, LINC-PINT, AC084024.4, E2F5, ENSG00000260493, AC011773.1, LINC02908, C1GALT1C1, NEXN, SYDE2, PLPPR5, PLPPR5-AS1, ENSG00000230124, PHLDA3, DNAJC1, DDX50, SIGIRR, POGLUT3, ENSG00000287500, IGHV3OR16-8, AC004706.1,
MIR4520-1, MIR4520-2, RN7SL792P, DRC3, PRKCA, NOP53-AS1, SGO2, SPATA2, ENSG00000289858, AC117509.1, ENSG00000279673, ENSG00000120709, ENSG00000249834, METTL24, ENSG00000188365, AC093620.1, DPY19L2P1, AC093799.1, SPIN2B, AL022157.1, AL031848.2, FNBP1L, SYT6, BTRC, STK32C,
SLC67A1-AS, TBK1, AC135279.4, TRAV12-1, IGHV3-19, RNU6-103P, AC025287.2, AC104794.5, ENSG00000226886, ARL4C, ENSG00000230400, AL021393.1, ACO2, HTR1F, LOC105377198, MIR6082, MRPL36, RN7SL208P, RANBP17, SNORD96A, H3C8, CCND3, AL031773.1, ENSG00000284655, CDK20,
ENSG00000226355, RAI2, MSN, MBNL3, ENSG00000255054, CCDC28B, COX6B1P7, LIPA, ENSG00000278144, BCL9L, AACS, GNB5, UACA, NAGPA-AS1, AC018695.9, ENSG00000285897, TUBB6, PPP6R1, ENSG00000288830, PRADC1, DPP4, ENSG00000230918, PHOSPHO2, CFAP210, RAPH1,
BTBD3, HUNK, MRPL40, RPS10P30, MMP11, MAPKAPK3, METTL14-DT, FAM149A, ENSG00000251682, PRDM1, COX5BP2, ENSG00000223475, TFPI2, ENSG00000234695, LINC02872, INE1, AKIRIN1, NBPF26, FBH1, ENSG00000217094, GLUD1, CYP2R1, SPTBN2, EPS8, ENSG00000289860,
FGF9, C2CD4B, FAM234A, ZNF263, ROGDI, MLYCD, ODAD4, AC015845.2, MIR636, AP005210.1, SPIRE1, GTF2F1, ENSG00000214347, MIR6790, PRDX2, THSD8, SHISA7, ZNF446, AC012313.7, ENSG00000236790, IL1R2, GPR39, ADISSP, PEX26, AC016027.1,
ENSG00000288683, SREBF2, DCLK3, RPL7AP11, FAT4, STK32A, ENSG00000250343, ZNF354B, BLOC1S5, BLOC1S5-TXNDC5, EPHA7, LOC115308161, GTF2IRD2B, METTL2B, DLC1, LOC100128993, TEX15, DCAF10, HUWE1, UBE2J2, RPL9P11, POU3F1, USP33, SIKE1, C10orf95-AS1,
LOC105376520, LINC02709, PLBD2, INF2, ENSG00000279620, DUS2, DDX28, NIP7, COG8, INCA1, KIF1C, HS3ST3B1, TICAM1, FARSA-AS1, ENSG00000279977, BCL2L12, IRF3, ENSG00000115239, AC068134.2, RIMS4, SNU13, C22orf46P, TRAIP, BOC, FGF12,
METTL14, SPDEF, MIR196B, TNFRSF10A-DT, CYC1, ENSG00000291169, INPP5B, PTPRF, KLHL20, AL451007.2, C1orf202, DCLRE1C, ENSG00000279822, LDB1, INPPL1, ENSG00000289625, SLC38A1, STK24, ENSG00000224418, PCLAF, ENSG00000259316, ENSG00000291209, ENDOV, RNF213-AS1, ENSG00000279181,
AMER3, LOC124907890, HOXD13, GNAS-AS1, HSPA13, CHODL, IGFBP7, IGFBP7-AS1, AC111197.1, PPP3CA, ACSL6-AS1, MIR6721, EPHB6, TNFRSF10A, SLC25A32, DCAF13, FBXO32, LOC124902022, KIAA1958, ENSG00000230185, NOTCH1, FAAH2, CDK11B, FO704657.1, NASP,
ENSG00000289407, RIC8A, PTS, CCDC91, AC022364.1, CSAD, ZNF740, MINDY2-DT, LINC02205, AJ003147.1, MAPK7, PRELID3A, ZNF560, AC008567.2, SRRM5, FUT1, AC012506.2, EGR4, SLC35F5, NMI, AC008269.1, DNTTIP1, WFDC3, ENSG00000275069, AL031587.2,
ETNPPL, MEF2C-AS1, FAM13B, ENSG00000246323, ENSG00000290835, KCNK9, AGMAT, TMEM53, ARMH1, ENSG00000229020, VANGL1, ACBD3, ENSG00000290057, LINC02757, PRDM10-DT, CHD4, TAMALIN, AC023794.6, LRIG3, LRIG3-DT, NTN4, PCOTH, ENSG00000271623, ENSG00000270864, IST1,
SPAG7, AC004771.4, ZNF232, AC243829.1, CYTH1, ENSG00000267597, MED26, ENSG00000141979, ENSG00000268889, AC010327.8, ENSG00000212978, DEMA1, HNRNPA3, AC079305.3, MIR4444-1, FERMT1, LINC00237, ZNRF3, PHF5A, TBC1D22A, RPL23AP82, LOC124900559, ZBTB38, RARRES1, LOC100287290,
PPP3CA-DT, EGR1, GMDS-DT, ENSG00000287683, ENSG00000228015, PDAP1, BUD31, MIR3907, CTSB, HGSNAT, PVT1, SEC61B, AL136141.1, NALT1, MIR4674, ASB12, DANT2, ENSG00000232663, SZRD1, BTBD19, INKA2, INKA2-AS1, ENSG00000223505, CRY2, MIR130AHG,
CXCR5, ENSG00000256902, RN7SKP134, NT5DC3, ENSG00000257327, DOCK9, ENSG00000289208, ACYP1, AL049839.3, IGHV3-13, PATL2, PYGO1, ENSG00000285805, ENSG00000291159, NUDT16L1, IL21R, LOC124903808, KIF18B, ENSG00000267334, TBC1D8, TBC1D8-AS1, H3P7, TMEM237, AC007279.2, CAPN10,
PROKR2, ELMO2, LOC107985532, CHEK2, BDH1, CPEB2, TRIM61, SNX3, ENSG00000286562, WIPI2, HOXA10-AS, INHBA-AS1, TAF6, CNPY4, AC008060.2, FZD3, LINC03020, TRAPPC9, ENSG00000290551, ALG2, RTL5, LRRC38, LOC107984918, DEPDC1, DEPDC1-AS1,
CHAT, BMAL1, ENSG00000254943, ZBTB44-DT, ZBTB44, ALDH1L2, ZDHHC22, LOC101928499, ZNF689, ENSG00000289491, TYK2, NOL10, RN7SL832P, ENSG00000274491, RAF1, ENSG00000290072, ANKRD28, MYD88, AC104304.3, NEK4, AC099343.2, BRD9, TRIP13, APOM, ICA1,
NPY, PALS2, ENSG00000287249, TFR2, NDUFB2-AS1, NSMAF, ARID1A, MIR3659HG, BMP8B, LOC101929536, YBX1, HSD52, RN7SL600P, LOC105371729, ENSG00000258465, FAM20B, ENSG00000229112, AC091564.6, ENSG00000179038, LRP5, PLEKHG6, TRHDE, ENSG00000236333, KLHDC2, AL137786.3,
AL160313.1, SNHG21, AC105339.6, HAGH, FAHD1, ENSG00000285303, PNPO, ENSG00000234494, L3MBTL4, ERLEC1, LINC01291, FHL2, CKAP2L, SLC38A11, PSMF1, AL110114.1, FKBP1A, ENSG00000274322, MIR6869, ENSG00000235044, RNU6-1251P, MIR301B, CTNNB1, AC092435.3, RAPGEF2,
ENSG00000250053, CDKL3, PCDHB12, NUB1, LOC101927914, AUH, ASTN2, ZDHHC12, ENSG00000223478, RIC3, RIC3-DT, RRAS2, DRAP1, ENSG00000257681, ZC3H14, KLC1, NUDT14, ENSG00000257622, RMDN3, ENSG00000254779, LOC105370947, CDIP1, SBNO2, ADGRE5, FBXO46,
CALM2, CRLS1, MCM8-AS1, MIR130B, NKTR, C3orf52, ARSJ, NR3C2, GFRA3, ENSG00000229119, CSNK2B, PLEKHG1, ENSG00000229970, ENSG00000244239, C9orf40, ENSG00000203321, IRS4, PADI2, HNRNPR, ENSG00000285728, CRTC2, RASAL2, RASAL2-AS1, LNCATV, KLF6,
ENSG00000288755, CELF2-AS2, SHLD2, AVPI1, MIR6743, OSBPL5, NAT10, TCN1, DDX10, ENSG00000229609, TRAV14DV4, IGHV1-45, ITPKA, B2M, ENSG00000215154, LOC652276, PDF, MON1B, CDH13, CAMKK1, TNRC6C, APCDD1, WDR87, NTSR2, MAP3K20,
ERGIC3, TTPAL, PRR5-ARHGAP8, PANX2, TATDN2, ENSG00000289763, ENSG00000272410, CPEB2-DT, BEND4, MAPK10, ENSG00000218574, SLC39A7, RXRB, ITPR3, LYRM2, AL050338.1, CDCA7L, PMS2P3, SEMA3E, ZC3HAV1L, OR2A25, DUSP4, ENSG00000272172, NMRK1, OSTF1,
SOWAHD, LOC117779438, ENSG00000203761, BROX, AIDA, DNAJB12, AL157832.1, ENSG00000260992, OR4N1P, SDR39U1, ENSG00000258744, SETD6, ENSG00000289004, AC010536.2, LOC124903940, MPP3, METTL2A, EXOC7, COPE, ZNF100, IL4I1, NCK2, ENSG00000213148, RNA5SP120, AL121772.3,
RPL3P1, B3GALT5, PISD, NICN1, ENSG00000283189, AC026741.1, UBE2B, ENSG00000273345, RNGTT, ENSG00000289931, DCBLD1, WDR27, C6orf120, ENSG00000285733, GSDME, HSPB1, ENSG00000253330, C8orf88, ZNF696, PUF60, ENSG00000287222, SLC52A2, C9orf78, USP20, TRO,
KLHL21, LINC01755, LPAR3, MSTO1, SUSD4, UNC5B-AS1, ENSG00000279672, MIR6753, CTDSP2, COQ5, AL391560.2, ENSG00000228611, PYGL, HISLA, BTBD1, MIR4515, AC009133.2, AC023824.1, LOC112268173, CHRNB1, WSB1, MIR4522, AC144831.1, KLF11, ENSG00000232696,
INSIG2, STAT4-AS1, AC090945.1, NR1D2, PDCD6IP, PDCD6IP-DT, SPTSSB, NAAA, PITX2, OCLN, BAG6, NUDT3, LHFPL5, ENSG00000290103, MCM4, CRB2, EIF1AY, AL139246.5, PLEKHM2, DLGAP3, VPS45, ENSG00000285184, CERS2, NUTM2A-AS1, LINC00863,
GFRA1, HSPA12A, C11orf68, AC009248.2, MIR1293, MBD6, IFT81, HCAR1, AL136295.2, NFKBIA, AL133297.1, CX3CL1, SSH2, CYBC1, PIAS4, AC010463.3, ALKBH6, ENSG00000248101, LOC101927572, AC008164.1, AC019211.1, ENSG00000283635, ENSG00000235151, BTBD3-AS1, CFAP61,
CRNKL1, ENSG00000283123, ENSG00000288842, SNAP29, PI4KA, IGLV7-46, AC253536.3, LINC02008, NR1I2, ANXA3, PTPN13, PLPP1, SYNGAP1, ENSG00000287044, VN1R28P, SAPCD2P2, AC107373.2, ENSG00000254080, LINC01410, ADGRG2, WDR45, RERE, SRRM1, FHL3, AK4,
XPR1, SKIDA1, SH3PXD2A-AS1, CORO1C, ATP2A2, ENSG00000233672, TGDS, ACOT2, STON2, FLRT2, BDKRB1, AC087477.5, TARS3, AC106738.1, PIK3R5, PIK3R5-DT, MYCBPAP, AC021491.1, ENSG00000279692, VN1R2, RASGRP3, SP3, DSTN, RALGAPA2, PEDS1-UBE2V1,
PEDS1, SOX18, ENSG00000215734, CSTBP1, UCN2, ZDHHC11, ENSG00000233656, MDC1, SNHG5, RPL35P3, ENSG00000261420, C7orf25, IKZF1, RFC2, NEFL, ZNF883, ENSG00000291094, IER5L, RP2, TXLNA, EVI5, SF3B4, SLC27A3, ASH1L, FAM78B,
HLX-AS1, KCNMA1, NSMCE4A, ENSG00000276015, AQP11, TMEM123, ASIC1, CDK8, RNASE1, NDRG2, FLRT2-AS1, DPH6, DPH6-DT, TCF25, LOC101928266, GIT1, HNF1B, EZH1, DYM, TCF3, ZNF558, MBD3L1, TTC32, ENSG00000271991, RASSF2,
RPL15P1, SLC32A1, CARD10, MYNN, TACR3, PCDHGB7, HRH2, DNAH11, AGPAT5, ENSG00000249898, AC137579.2, RUNX1T1, RSPO2, ABHD17B, HNRNPK, RMI1, OCRL, ENSG00000280113, YRDC, C1orf21, AC099066.1, ENSG00000290037, HMX2, KCNQ1DN, MICAL2,
PRCP, ANKRD42, PDE3A, SELPLG, CHAC1, EID1, CENPBD1P, AFG3L1P, MIR7850, NR2C2AP, ENSG00000228323, LENG8-AS1, AC106875.2, ENSG00000273269, EHBP1-AS1, JOSD1, SENP5, ENSG00000289446, UGDH-AS1, CORIN, SNCA, AARS1P1, LHFPL2, ERGIC1, CANX,
HMGB3P22, PRRT1, SNX14, POPDC3, LOC105378044, LINC02840, GIGYF1, INTS9, HMBOX1, AC022182.1, GDF6, AL391834.1, ENSG00000277357, RPS6KA6, KANK4, ATXN7L2, TENT5C, AC245014.1, NBPF10, PITX3, TMEM123-DT, ENSG00000227487, ENSG00000257289, TSPAN8, OXGR1,
OR4N2, TMED10, AL691403.2, GOLGA5, SPATA32, MSI2, ENSG00000264813, TMC6, AC092068.1, ISYNA1, PRX, ID2, ENSG00000204183, AF064860.1, DRG1, PAQR9, AC024560.1, AC024560.5, GALNT7-DT, PDE4D, DDX41, LNC-LBCS, GNL1, PSMB8, AL590227.1,
BNIP3L, SDAD1P1, PRKDC, ARFGEF1, ARFGEF1-DT, LOC100419977, MVB12B, NTMT1, LOC128092248, SOHLH1, TMEM164, PANK4, HFM1, AL590666.3, PROSER2, LOC105376479, DEPP1, GDF10, ENSG00000274740, AC134775.1, FLRT1, AP000721.2, NCKAP1L, LIN7A, NFATC4,
ENSG00000259577, CHRNB4, ZNF174, USP7-AS1, TNFAIP1, IFT20, DLX3, MPPE1, AP001269.4, ICAM4, ENSG00000275395, EPS8L1, ACTR3-AS1, LRP2, THAP4, EIF4ENIF1, AL096701.4, PIM3, TMEM43, FAM86DP, LINC02018, ENSG00000241416, ENSG00000284968, SNORD100, SNORA33,
SLC35D3, ENSG00000284614, GSDMD, C9orf85, HABP4, GLA, HNRNPH2, BCORL1, TAFAZZIN, GYG2P1, RNPC3, RNPC3-DT, LINC01703, NHLRC2, DCLRE1A, ZNF511, TMEM132A, TUT1, ENSG00000255508, ENSG00000256879, CPSF6, C12orf75, ANKLE2, RNY4P24, AC104758.4,
TM6SF1, RNU6-1340P, AC005746.3, MXRA7, RN7SL192P, VN1R105P, OST4, EML6, CHRNA1, AC079354.3, ID1, CMTM7, ENSG00000244300, LNX1, PCDHGB6, CNOT8, ADAM19, CCNJL, HNRNPAB, ENSG00000289390, ABHD16A, PSMB8-AS1, RPL23AP48, SNORD28B, WIPF3,
CLDN23, PREX2, DNAJC25, DNAJC25-GNG10, POLE3, C9orf43, ZER1, BEX1, NCDN, KIAA0319L, FDPS, IFIT5, ZNF511-PRAP1, TOP6BL, MSANTD2, MSANTD2-AS1, KDM5A, KCNMB4, MRPS31, ENSG00000256385, RAB15, ENSG00000271697, RYR3, SRP14, SRP14-DT,
AC024270.5, PERCC1, ZSCAN32, TXNDC11, CDH11, TRIM16L, CPD, CDK5R1, PIP4K2B, IER3IP1, ENSG00000267228, ZBTB7A, ETFB, SULT6B1, ENSG00000289247, AC017002.6, AC104088.3, ACSL3, ENSG00000234008, ENSG00000227201, EIF3D, NME6, ENSG00000289043, PRR20G, LOC124900957,
ENSG00000290548, MAN2A1, ARHGEF37, AL138831.2, ENSG00000288904, PRR3, ENSG00000263020, MDGA1, LOC124901656, KCNB2, LRATD2, RNA5SP283, AL512625.3, ENSG00000229331, OR13H1, SLC2A1, SLC2A1-DT, TENT5C-DT, COA6, COA6-AS1, FANCF, LINC02739, MIR6751, MYEOV, VSTM5,
ENSG00000289311, SPATA13, RFC3, TRAV27, ALKBH1, SLIRP, RN7SL719P, ENSG00000259720, THUMPD1, AC009133.4, CDK10, LINC02166, SREBF1, AC005562.1, ENSG00000248121, ENSG00000290395, RNF125, ENSG00000263917, PSTPIP2, MIR150, ZNF835, LOC105374593, ENSG00000233766, PIGU, SENP7,
ENSG00000279125, PARP8, RAB24, PRELID1, ZBTB12, CUTA, TMEM181, SNX8, HGF, ZNF800, ATP6V0A4, RAB11FIP1, ENSG00000276386, SNX30, SNX30-DT, ENSG00000204055, DKC1, AL645608.5, PIAS3, ACKR1, OTUD1, AL512603.2, ENSG00000213543, CTSD, AC068580.1,
ENSG00000250644, AMPD3, FCHSD2, FUT4, MIR17HG, ENSG00000260910, TMEM63C, TUNAR, SH3GL3, AC003965.2, ENSG00000280607, RNF166, AC099684.3, MNT, EIF4A1, ENSG00000264772, ENSG00000279792, SMURF2, QTGAL, PRTN3, AC008734.2, F2RL3, AC008750.5, PROKR1, POLR1B,
ENSG00000230992, LINC00896, LRRC37A14P, MYRIP, ZNF621, AC108690.1, PAQR9-AS1, ENSG00000224614, NKD2, ENSG00000205625, ENSG00000290069, PTP4A1P3, ENSG00000254348, KLF10, BCORP1, PER3, MACO1, TOE1, MUTYH, WDR3, GDAP2, PRSS38, RHOBTB1, OSBP, M6PR,
TMTC2, MLXIP, ENSG00000289217, RNU4-10P, PPP4R3A, PACS2, C1QTNF8, TBC1D24, ENSG00000260650, ENSG00000261884, ERAL1, AC243571.2, DDX52, ENSG00000264589, MAPT-IT1, TSPOAP1-AS1, SIRT7, JUNB, KLF2, CRTC1, ZNF527, ETHE1, CPXM1, CPNE1, RBM12,
ZNF280A, DAG1, LOC101928965, CACNA1D, PRICKLE2-DT, NIT2, PARP15, ERICH6, ERICH6-AS1, TACC3, NDUFS6, ENSG00000259603, TRIM23, TRAPPC13, SHLD3, NRG2, PWWP2A, ENSG00000228285, LOC124901355, CEP43, Z94721.1, ENSG00000272980, Z94721.3, AC102953.2, TRGV8,
ENSG00000289177, GTF2IRD1P1, NPHP4, ZFP69, ENSG00000235308, ENSG00000225938, SVIL-AS1, LOC105376473, IFITM5, MAPK8IP1, LOC124903436, TCL1A, ENSG00000274835, PDIA3, CATSPER2P1, AC051619.6, NPTN-IT1, MPG, ENSG00000279930, ENSG00000278922, EIF5A, EPN2, AC023043.4, POLRMT, ENSG00000280239,
SPC24, CIC, ZNF28, SLC7A15P, ENSG00000288986, ENSG00000213601, ENSG00000225413, PDCD10, ENSG00000286176, RCHY1, THAP6, TMED9, ENSG00000290091, AEBP1, CLDN4, MBLAC1, AC073842.2, SH2B2, LOC105375587, GS1-24F4.2, XKR5, PAG1, OSGIN2, ENSG00000235108, AL161729.1,
ENSG00000277103, P2RY8, SNORA11G, APLN, RHCE, PDIK1L, ENSG00000237352, F5, AL592146.1, KIAA1217, NXPH4, ENSG00000238842, AC078929.1, TCTN1, MIPEP, OR7E111P, ENSG00000151327, SPATA7, TMEM62, MTFMT, EEF2KMT, FAAP100, S1PR4, ENSG00000289471, ZNF566

Transcription factor: CTCF (CCCTC-binding factor)
